programmed cell death
Arabidopsis thaliana, Gene Ontology annotations

A process which begins when a cell receives an internal or external signal and activates a series of biochemical events (signaling pathway). The process ends with the death of the cell.

Identifier: GO:0012501
Parent terms: is a cell death
Child terms with annotated genes: programmed cell death involved in cell development (12); symbiont-induced defense-related programmed cell death (87); autophagic cell death (1); programmed cell death in response to reactive oxygen species (9)
Aspect: biological process
Evidence codes: IBA biological aspect of ancestor; IC inferred by curator; IEA electronic annotation; IGI genetic interaction; IMP mutant phenotype

Genes annotated directly (35):
- ACD1 (Pheophorbide a oxygenase family protein with Rieske 2Fe-2S domain-containing protein): acts upstream of or within, IMP PMID:8220484
- ACD5 (Diacylglycerol kinase family protein): acts upstream of or within, IMP PMID:10978297
- AT1G13680 (PLC-like phosphodiesterases superfamily protein): acts upstream of or within positive effect, IMP PMID:33735457
- AT1G14780 (MAC/Perforin domain-containing protein): involved in, IEA
- AT1G29850 (double-stranded DNA-binding family protein): acts upstream of or within, IMP PMID:26884483
- AT2G41060 (RNA-binding (RRM/RBD/RNP motifs) family protein): acts upstream of or within, IMP PMID:18705666 | involved in, IEA
- AT3G15010 (RNA-binding (RRM/RBD/RNP motifs) family protein): acts upstream of or within, IMP PMID:18705666
- AT4G24290 (MAC/Perforin domain-containing protein): involved in, IEA
- BCS1 (cytochrome BC1 synthesi): acts upstream of or within, IMP PMID:25227923
- CAD1: acts upstream of or within, IMP PMID:15799997 | involved in, IEA
- CRK20 (cysteine-rich RLK (RECEPTOR-like protein kinase) 20): acts upstream of or within, IMP PMID:15604743
- CRK4 (cysteine-rich RLK (RECEPTOR-like protein kinase) 4): acts upstream of or within, IMP PMID:15604743
- CRK5 (cysteine-rich RLK (RECEPTOR-like protein kinase) 5): acts upstream of or within, IMP PMID:15604743
- DELTA-VPE (delta vacuolar processing enzyme): acts upstream of or within, IMP PMID:15705955
- E2F3 (E2F transcription factor 3): acts upstream of or within, IGI with E2F1 PMID:34859915
- EBP (ethylene-responsive element binding protein): acts upstream of or within, IMP PMID:15980186
- EDR1 (Protein kinase superfamily protein): acts upstream of or within, IMP PMID:15894742
- EP1 (receptor-like protein kinase-related family protein): acts upstream of or within, IMP PMID:15604743
- FBR12 (Eukaryotic translation initiation factor 5A-1 (eIF-5A 1) protein): acts upstream of or within, IMP PMID:18633122
- HOT5 (GroES-like zinc-binding dehydrogenase family protein): acts upstream of or within, IMP PMID:19806166
- HXK1 (hexokinase 1): acts upstream of or within, IMP PMID:16920781
- HXK2 (hexokinase 2): acts upstream of or within, IMP PMID:16920781
- KTI1 (kunitz trypsin inhibitor 1): acts upstream of or within, IMP PMID:19825555 | involved in, IBA
- LAZ1 (organic solute transporter ostalpha protein (DUF300)): involved in, IMP PMID:20830211
- MC8 (metacaspase 8): acts upstream of or within, IMP PMID:17998208
- MYB108 (myb domain protein 108): acts upstream of or within, IMP PMID:23952703
- NSL1 (MAC/Perforin domain-containing protein): involved in, IEA
- PCS1 (Eukaryotic aspartyl protease family protein): acts upstream of or within, IMP PMID:15723040
- PLA2A (phospholipase A 2A): acts upstream of or within, IGI with VAD1 PMID:19271961
- PLDDELTA (phospholipase D delta): acts upstream of or within, IMP PMID:14508007
- RCD1 (WWE protein-protein interaction domain protein family): acts upstream of or within, IMP PMID:15728341
- RING1 (RING/U-box superfamily protein): involved in, IC PMID:18643987
- RPS5 (Disease resistance protein (CC-NBS-LRR class) family): acts upstream of or within, IMP PMID:22331412
- TSO2 (Ferritin/ribonucleotide reductase-like family protein): acts upstream of or within, IMP PMID:16399800
- UBA2A (UBP1-associated protein 2A): acts upstream of or within, IMP PMID:18705666 | involved in, IEA

Genes annotated directly: involved in, IBA (6):
- AT1G17860 (Kunitz family trypsin and protease inhibitor protein)
- AT1G72290 (Kunitz family trypsin and protease inhibitor protein)
- AT1G73325 (Kunitz family trypsin and protease inhibitor protein)
- AT3G04320 (Kunitz family trypsin and protease inhibitor protein)
- AT3G04330 (Kunitz family trypsin and protease inhibitor protein)
- DR4 (drought-repressed 4)

Further genes annotated to more specific terms (96):
XBCP3, FMO1, RABG3B, CRK30, CRK33, CEP1, RIN13, CRK23, AT5G60140, AT4G08540, CRK11, RPM1, RIN4, EP3, AGP4, EBS1, AT5G35450, AT5G10530, CRK10, MSL10, CRK28, CRK25, AT5G55580, SHM1, EMB1290,
PBS2, NUDT7, CNGC4, CRK22, NDR1, CRK34, LRE, DELTA-OAT, AT1G58848, AT1G59218, CRK18, BAK1, AT3G44670, EX1, SAG12, CRK7, LAZ5, CRK32, PEN3, RRS1, NAC089, CRK15, MKK5, SERK4, NLA,
RPP8, GFA2, RPS4, DND1, CRK21, LSD1, AT3G26470, AT5G48620, CRK8, AT3G48080, CRT1, CRH1, CRY1, EFR, BIR1, CRK13, AT5G65600, BZO2H1, VDD, RPS2, EPC1, CRK14, GP ALPHA 1, NPR4, RPP13,
CPR5, CRK12, NPR3, SAG101, SERK5, AT3G23020, MYB30, CRK6, CRK24, CRK19, AT3G13610, CRK29, XCP2, CRK16, EDS1, RBP-DR1, CRT3, CRK31, EX2, PAD4, XCP1
